Organism: Homo sapiens
Source: DSigDB
Evidence: ChEMBL activity

Targets (2):
- CYP2C19 (cytochrome P450 family 2 subfamily C member 19): AC50 1584.89 nM; Potency 1584.9 nM
- CYP2C9 (cytochrome P450 family 2 subfamily C member 9): AC50 12589.2 nM; Potency 12589.3 nM

Compound: PD 123319 ditrifluoroacetate
